Organism: Danio rerio
Source: FishEnrichr library GO Biological Process GeneRIF Predicted zscore
Set type: genes predicted for the term from their co-expression with genes already linked to it

Genes (65):
arl13b bbs1 camk1da camk1gb cdc14aa cep290 cerkl chrna6 cntn1b crb1 crb2a crhb diras1b ebf3a elovl4b fezf2 foxo4 fscn2b fus gatd3l gja10b gjd2b gnb1a gnb5b guca1ab.1
hs3st1l2 hs3st3l inab inhbb LOC100149700 map1b marchf8 mef2b mlc1 mstna ndrg4 nme2a nqo1 nrl opn1lw1 opn1lw2 opn4.1 pax6a pax6b pdcd4b pde6c pdha1b prnpa ptmaa rbp3
reep6 rho rhol sema6d six3b six7 slc17a7a slc6a9 sqstm1 thrb tnr trpm7 unc119a1 vsx1 vsx2

Set: lymphocyte homeostasis (GO:0002260)
